Gene list: 8-MG-BA
Species: Homo sapiens
Database: Harmonizome dataset Sanger Dependency Map Cancer Cell Line Proteomics
Description: cell line derived from Glioblastoma Tumour (Cell Model Passports, SIDM00998)
Link: https://cellmodelpassports.sanger.ac.uk/passports/SIDM00998
Set type: cell line
Association: gene-cell line associations by differential expression of genes across cell lines
Measurement: protein expression by mass spectrometry

Higher abundance (96):
ALDH1B1, BCAS2, CAMSAP3, CCDC126, CCDC170, CCDC81, CCDC86, CD14, CDC5L, CHD8, CLIC4, CNOT6L, COA7, CSTF2, DNTTIP2, EIF6, FTSJ3, GNL2, GPATCH4, GPATCH8, GRSF1, GTF2H1, HNRNPC, HNRNPDL, HOGA1,
IK, INO80B, JUN, KDM2A, KHDRBS1, LMTK2, LOC646626, LRRC59, MED4, MFAP1, MPHOSPH10, MPHOSPH6, MPHOSPH8, MPI, MRPL12, MTFR1L, MYCBP2, MYDGF, NHERF2, NKAP, NOC3L, NOP16, NOTCH2, NRAS, NUP153,
PALLD, PDLIM3, PHACTR4, PHF5A, POLR1B, POLR1C, POLR1D, POLR2F, POLR2L, PPHLN1, PPIF, PPME1, PRRC2A, PTRH2, RALA, RBMXL1, RCC1, RIF1, RNF5, ROR1, RPS19P3, RRP15, RRS1, RSL1D1, SAFB2,
SART1, SLC25A22, SLU7, SNAP23, SNIP1, SNORA49, SNX33, SPTY2D1, SUPT4H1, SURF6, THRAP3, TIMM17A, TOX4, TXNDC12, UBE2G2, URB2, USP19, USP33, VPS41, WDR74, YTHDC2

Lower abundance (99):
ABCC6 ACAP2 ACOT7 ADI1 ARHGEF7 ARL15 ARMC6 ATP1A2 BLVRB C1orf174 CAPZA2 CHMP4A CLIP2 CMAS CNOT2 CUL2 CYFIP1 DAPK1 DCAF7 DDX6 DNPEP DPYSL2 DTYMK EIF1AX EIF4ENIF1
EPS8L2 FAM50A FH FLYWCH2 FRA1D GAP43 GCA GPATCH1 GPC6 GTF2E1 HAT1 HBS1L HERC2 HEXIM1 HNRNPLL IFI30 IGSF1 INTS1 ITCH KIF3A LANCL1 LDLR LSR MED18 MESTP1
METTL1 METTL14 MIR3910-2 MOSPD2 NAA25 NELFB NIF3L1 NT5DC1 NUDT3 OCRL OSBPL10 OVCA2 PAFAH1B1 PBK PCYT1A PDCD2 PDLIM1 PFKL PHPT1 PIGX PKP3 PNKD POLD1 PPM1B PPP4R1
PPP6R3 PRMT3 PRR36 RAB2B RAB35 RWDD1 SDE2 SERPINB5 SRC STAMBP STK36 TAF8 TBCE TERF2 TGFB1 TH TPRKB TRAP1 TSEN34 USP9X YEATS4 YIPF6 ZNF579 ZWILCH
